basal protein localization
Danio rerio, FishEnrichr library Phenotype GeneRIF

Set type: genes linked to the term through PubMed papers that mention both

Genes (13):
crb3a, cfap53, rab6a, clrn1, cdh2, dzip1, crb2b, ctbp1, ctbp2l, slc7a6os, crb2a, erbb2, dync1h1
